Organism: Homo sapiens
Source: MSigDB 2026.2.Hs, GO biological process

Members (27):
- CAD (carbamoyl-phosphate synthetase 2, aspartate transcarbamylase, and dihydroorotase)
- CDA (cytidine deaminase)
- CMPK1 (cytidine/uridine monophosphate kinase 1)
- DCK (deoxycytidine kinase)
- DCTD (dCMP deaminase)
- DHODH (dihydroorotate dehydrogenase (quinone))
- DPYD (dihydropyrimidine dehydrogenase)
- DPYS (dihydropyrimidinase)
- DUT (deoxyuridine triphosphatase)
- LINC03106 (long independently transcribed non-coding RNA 3106)
- NT5C (5', 3'-nucleotidase, cytosolic)
- NT5C3A (5'-nucleotidase, cytosolic IIIA)
- NT5M (5',3'-nucleotidase, mitochondrial)
- RRM1 (ribonucleotide reductase catalytic subunit M1)
- RRM2 (ribonucleotide reductase regulatory subunit M2)
- SHMT1 (serine hydroxymethyltransferase 1)
- TK1 (thymidine kinase 1)
- TYMP (thymidine phosphorylase)
- TYMS (thymidylate synthetase)
- UCK1 (uridine-cytidine kinase 1)
- UCK2 (uridine-cytidine kinase 2)
- UCKL1 (uridine-cytidine kinase 1 like 1)
- UMPS (uridine monophosphate synthetase)
- UPB1 (beta-ureidopropionase 1)
- UPP1 (uridine phosphorylase 1)
- UPP2 (uridine phosphorylase 2)
- UPRT (uracil phosphoribosyltransferase homolog)

Gene set: GOBP_PYRIMIDINE_NUCLEOSIDE_MONOPHOSPHATE_METABOLIC_PROCESS
pyrimidine nucleoside monophosphate metabolic process
Exact source: GO:0009129
